microRNA set: CTB-175P5.4
Species: Homo sapiens
Database: miEAA, NPInter mature

microRNAs (23):
hsa-miR-491-3p, hsa-miR-449a, hsa-miR-34c-5p, hsa-miR-339-5p, hsa-miR-760, hsa-miR-296-3p, hsa-miR-425-5p, hsa-miR-338-3p, hsa-miR-149-3p, hsa-miR-34a-3p, hsa-miR-330-3p, hsa-miR-331-3p, hsa-miR-365a-3p, hsa-miR-326, hsa-miR-449b-3p, hsa-miR-488-3p, hsa-miR-216a-3p, hsa-miR-190a-5p, hsa-miR-6504-3p, hsa-miR-365b-3p, hsa-miR-190b-5p, hsa-miR-503-3p, hsa-miR-3064-3p
